Organism: Homo sapiens
Source: miEAA, miRPathDB GO Biological process mature

microRNAs (16):
hsa-miR-125a-5p hsa-miR-125b-5p hsa-miR-126-3p hsa-miR-143-3p hsa-miR-145-5p hsa-miR-16-5p hsa-miR-199a-3p hsa-miR-199a-5p hsa-miR-200b-3p hsa-miR-200c-3p hsa-miR-26a-5p hsa-miR-29a-3p hsa-miR-34a-5p hsa-miR-429 hsa-miR-451a hsa-miR-625-3p

microRNA set: negative regulation of cysteine-type endopeptidase activity
